Organism: Homo sapiens
Source: Harmonizome dataset GeneRIF Biological Term Annotations
Set type: biological term
Association: gene-biological term associations from literature-supported statements describing functions of genes
Measurement: association by literature curation

Genes (13):
YBX1 SERPINF1 CAMLG XPC SAT1 REL MUC1 NR1I2 SLC4A4 PRPF8 POLR1G AKT1 CARM1

Gene list: transcriptiontranslation
